Theraphosa blondi: curated Gene Ontology annotations
Source: UniProt-GOA
Evidence codes: EXP inferred from experiment

extracellular region (cellular component, GO:0005576)
- P83747 (Kappa-theraphotoxin-Tb1c): located in, EXP PMID:15208026; located in, EXP PMID:15150824
